CG43336
Drosophila melanogaster, FlyEnrichr library GO Molecular Function 2018

Set type: genes annotated to a Gene Ontology molecular function

Genes (53):
alphaTry, CG10232, CG10469, CG10472, CG10587, CG11313, CG11668, CG11670, CG1299, CG13744, CG17404, CG18179, CG18180, CG18735, CG18754, CG30025, CG30082, CG30083, CG30088, CG3117, CG31265, CG31266, CG31267, CG31954, CG32269,
CG32374, CG32376, CG32808, CG33225, CG33226, CG33461, CG33462, CG3355, CG3700, CG3916, CG43335, CG4477, CG4653, CG4914, CG6865, CG8952, CG9372, ClpX, Fur2, gammaTry, Jon65Aii, Jon65Aiv, Jon99Ciii, ndl, Sems,
snk, Sp7, SPE
